Organism: Mus musculus
Source: Mouse Genome Informatics, Mammalian Phenotype annotations of single-gene genotypes

Genes whose perturbation gives this phenotype (8):
- Vegfa (vascular endothelial growth factor A): Vegfa<tm1Pec>/Vegfa<tm1Pec> PMID:12039984
- Itga3 (integrin alpha 3): Itga3<tm1Jak>/Itga3<tm1Jak> PMID:8951069
- Fbln1 (fibulin 1): Fbln1<tm1Tmpl>/Fbln1<tm1Tmpl> PMID:11564885
- Pdgfrb (platelet derived growth factor receptor, beta polypeptide): Pdgfrb<tm1Sor>/Pdgfrb<tm1Sor> PMID:7958864; Pdgfrb<tm2Sor>/Pdgfrb<tm2Sor> PMID:7958864
- Foxc2 (forkhead box C2): Foxc2<tm1Miu>/Foxc2<tm1Miu> PMID:16498405
- Rrm2b (ribonucleotide reductase M2 B (TP53 inducible)): Rrm2b<Gt(OST85254)Lex>/Rrm2b<Gt(OST85254)Lex> PMID:15723268
- Pkhd1 (polycystic kidney and hepatic disease 1): Pkhd1<tm1Gwu>/Pkhd1<tm1Gwu> PMID:18235088
- Gdnf (glial cell line derived neurotrophic factor): Gdnf<tm1Lmgd>/Gdnf<+> PMID:20943767

Phenotype: decreased glomerular capillary number
reduced number of the small branching blood vessels in the kidney glomerulus that receives blood from the kidney afferent arterioles
Identifier: MP:0011359
Synonyms: decreased glomerulus capillary number; reduced glomerular capillary number; reduced glomerulus capillary number
Parent terms: is a abnormal glomerular capillary morphology
